# POC1B-GALNT4

Organism: Homo sapiens
Source: miEAA, miRTarBase mature

microRNAs (33):
hsa-miR-1256 hsa-miR-2115-3p hsa-miR-944 hsa-miR-301a-3p hsa-miR-6844 hsa-miR-126-5p hsa-miR-218-5p hsa-miR-506-3p hsa-miR-3611 hsa-miR-130b-3p hsa-miR-18b-3p hsa-miR-1250-3p hsa-miR-130a-3p hsa-miR-3910 hsa-miR-4282 hsa-miR-651-3p hsa-miR-519a-3p hsa-miR-124-3p hsa-miR-519b-3p hsa-miR-3666 hsa-miR-3714 hsa-miR-365a-3p hsa-miR-6847-3p hsa-miR-3157-3p hsa-miR-301b-3p
hsa-miR-153-5p hsa-miR-4295 hsa-miR-4289 hsa-miR-4477b hsa-miR-2113 hsa-miR-454-3p hsa-miR-365b-3p hsa-miR-519c-3p
